# side of membrane

Organism: Dictyostelium discoideum
Source: Gene Ontology annotations
Aspect: cellular component
Evidence codes: IEA electronic annotation

A cellular component consisting of one leaflet of a membrane bilayer and any protein embedded or anchored in it or attached to its surface.

Genes annotated directly: located in, IEA (5):
DDB_G0270694 DDB_G0274345 DDB_G0284627 DDB_G0287559 DDB_G0290995

Further genes annotated to more specific terms (74):
csaA DDB_G0281325 tgrC3 gmsA tgrH1 tgrD1 tgrK1 alg1 DDB_G0274041 DDB_G0284807 DDB_G0289747 DDB_G0282583 dhkA dagA tgrA4 tgrO4 cad2 gpaJ nfaA vps32 gpaI dnajc19 DDB_G0289561 tgrB1 rasB
rasG cadA gpaL gpgA tgrO3 fcsA tgrI2 gpaF tgrC4 gpaK tgrQ1 gpaH gbqA tgrP1 DDB_G0292836 tgrC1 tgrS1 tgrO1 tgrO2 gpaD tgrI1 tgrL1 tgrA2 DDB_G0278897 gpaA
DDB_G0270858 DDB_G0286173 tgrA3 tgrA1 DDB_G0273033 gpaG ada 5NT tgrC5 tgrC2 tgrG1 DDB_G0278393 tgrR2 gpaC gpaB DDB_G0282055 DDB_G0286817 tgrR1 tgrI3 tgrA5 cad3 gpaE gpbA tgrK2

Identifier: GO:0098552
Parent terms: is a cellular anatomical structure; part of membrane
Child terms with annotated genes: external side of plasma membrane (42); cytoplasmic side of membrane (32); lumenal side of membrane (2)
